negative regulation of meiotic nuclear division
Xenopus laevis, Gene Ontology annotations

Any process that stops, prevents, or reduces the frequency, rate or extent of meiosis.

Identifier: GO:0045835
Synonyms: down regulation of meiosis; down-regulation of meiosis; downregulation of meiosis; negative regulation of meiosis
Parent terms: is a negative regulation of cell cycle process; is a regulation of meiotic nuclear division; is a negative regulation of meiotic cell cycle; is a negative regulation of nuclear division
Regulates: negatively regulates meiotic nuclear division
Child terms with annotated genes: meiotic recombination checkpoint signaling (1)
Aspect: biological process
Evidence codes: IEA electronic annotation

Genes annotated directly: acts upstream of or within, IEA (4):
fbxo43.L fbxo43.S fbxo5.L fbxo5.S

Further genes annotated to more specific terms (1):
hormad1.S
